Organism: Homo sapiens
Source: Rat Genome Database disease ontology annotations
Evidence codes: IAGP association of genotype and phenotype

Genes annotated directly (1):
- ARMS2 (age-related maculopathy susceptibility 2): IAGP from OMIM; IAGP from ClinVar PMID:16174643

Disease: age related macular degeneration 8
An age related macular degeneration that has material basis in mutation in the ARMS2 gene, originally designated LOC387715, on chromosome 10q26.
Identifier: DOID:0110020
Synonyms: ARMD8
Parent terms: is a age related macular degeneration; is a genetic disease
